Organism: Mus musculus
Source: Mouse Genome Informatics, Mammalian Phenotype annotations of single-gene genotypes

Genes whose perturbation gives this phenotype (7):
- Cap2 (cyclase associated actin cytoskeleton regulatory protein 2): Cap2<tm1e(EUCOMM)Wtsi>/Cap2<tm1e(EUCOMM)Wtsi> PMID:22945801
- Kalrn (kalirin, RhoGEF kinase): Kalrn<tm2.1Npl>/Kalrn<tm2.1Npl> PMID:23116210
- Med30 (mediator complex subunit 30): Med30<m1Btlr>/Med30<m1Btlr>
- Neb (nebulin): Neb<tm1(cre)Chen>/Neb<tm1(cre)Chen> PMID:16769824
- Rangrf (RAN guanine nucleotide release factor): Rangrf<tm1.1Tke>/Rangrf<tm1.1Tke> PMID:35533905
- Smarcd3 (SWI/SNF related BAF chromatin remodeling complex subunit D3): Smarcd3<tm1.2Bbr>/Smarcd3<tm1.2Bbr> PMID:29183906
- Xirp1 (xin actin-binding repeat containing 1): Xirp1<tm1Jl>/Xirp1<tm1Jl> PMID:17766470

Further genes annotated to more specific terms (35):
- Actn2 (actinin alpha 2)
- Bag3 (BCL2-associated athanogene 3)
- Bcar1 (breast cancer anti-estrogen resistance 1)
- Bin1 (bridging integrator 1)
- Cacna1s (calcium channel, voltage-dependent, L type, alpha 1S subunit)
- Calr (calreticulin)
- Casz1 (castor zinc finger 1)
- Chd4 (chromodomain helicase DNA binding protein 4)
- Col13a1 (collagen, type XIII, alpha 1)
- Des (desmin)
- Dmpk (dystrophia myotonica-protein kinase)
- Dst (dystonin)
- Epg5 (ectopic P-granules 5 autophagy tethering factor)
- Flnc (filamin C, gamma)
- Gaa (glucosidase, alpha, acid)
- Gmppa (GDP-mannose pyrophosphorylase A)
- Hdac2 (histone deacetylase 2)
- Hey2 (hairy/enhancer-of-split related with YRPW motif 2)
- Hspb7 (heat shock protein family B (small) member 7)
- Hspb8 (heat shock protein family B (small) member 8)
- Itpa (inosine triphosphatase (nucleoside triphosphate pyrophosphatase))
- Klhl31 (kelch-like 31)
- Klhl40 (kelch-like 40)
- Ldb3 (LIM domain binding 3)
- Lmod2 (leiomodin 2 (cardiac))
- Lmod3 (leiomodin 3 (fetal))
- Mtm1 (X-linked myotubular myopathy gene 1)
- Myl2 (myosin, light polypeptide 2, regulatory, cardiac, slow)
- Mypn (myopalladin)
- Pdlim5 (PDZ and LIM domain 5)
- Ppp2r5c (protein phosphatase 2, regulatory subunit B', gamma)
- R3hdml (R3H domain containing-like)
- Ryr1 (ryanodine receptor 1, skeletal muscle)
- Slc8a1 (solute carrier family 8 (sodium/calcium exchanger), member 1)
- Stac3 (SH3 and cysteine rich domain 3)

Phenotype: abnormal I band morphology
any structural anomaly of the light band on each side of the Z disc (aka Z line), comprising a region of the sarcomere where thin (actin) filaments are not overlapped by thick (myosin) filaments; the I band is isotropic to polarized light and contains actin, troponin, and tropomyosin; each sarcomere includes half of an I band at each end
Identifier: MP:0030567
Synonyms: abnormal I-band morphology
Parent terms: is a abnormal sarcomere morphology
Child terms with annotated genes: abnormal Z line morphology (40)
